# ibuprofen

Organism: Homo sapiens
Source: DSigDB
Evidence: PubChem bioassay activity

Targets (1):
- ESR1 (estrogen receptor 1): Potency 68.5896 uM
